Organism: Mus musculus
Source: miEAA, GO Annotations indirect mature

microRNAs (1):
- mmu-miR-340-5p

microRNA set: regulation of spongiotrophoblast cell proliferation (GO:0060721)
